TRIB3 (tribbles pseudokinase 3)
Homo sapiens, RegNetwork

Targets (13):
KAT5, EEF1G, AKT2, ATF4, DDIT3, SMAD3, COPS6, RBM48, AKT1, GIT1, SETDB1, GDF9, RELA
